Cell type: Plasmacytoid dentritic cells, Liver
Species: Homo sapiens
Database: singleCellBase
Papers: Host-Viral Infection Maps Reveal Signatures of Severe COVID-19 Patients
Tissue: Liver

Markers, PMID 32479746 (1):
- TCF4 (transcription factor 4)
